Jervell Lange-Nielsen syndrome
Homo sapiens, Enrichr library Rare Diseases GeneRIF Gene Lists

Set type: genes associated with a disease
Resource: https://www.ncbi.nlm.nih.gov/gene/about-generif

Genes (14):
GJB2, GJB6, SLC26A4, KCNE1, WHRN, KCNH2, KCNE2, MINK1, KCNQ4, SCN5A, CACNA1D, NR4A2, KCNQ1, TMC1
